# Adiponectin

Organism: Homo sapiens
Source: Enrichr library PhenGenI Association 2021
Set type: genes mapped to variants associated with a trait
Resource: https://www.ncbi.nlm.nih.gov/gap/phegeni

Genes (156):
ABCB9, ACOXL, ADAMTS16, ADIPOQ, ADIPOQ-AS1, ADRB1, AFG1L, ALK, ARL15, ASCL2, ASTN2, ATP5PBP6, ATP6V0A2, AUTS2, BOD1, C6orf62, CCDC91, CDH13, CHST1, CITED2, CMIP, CNTNAP2, COL22A1, COL3A1, COXFA4,
CPNE2, CREG2, CTNNA3, DBX1, DDAH1, DIRC1, DLEU1, DLG4, DUT, EEF1A1P14, EIF4A2, ELOVL6, ESRRB, FBN1, FBXL17, FOXP1, FRMD4A, FTO, GABRG1, GASK1A, GBF1, GMNN, GNL3, GPSM2, GRHL3,
HCAR2, HIVEP2, HMGN2P37, HNRNPCP10, HSPA8P8, HTATIP2, IFI44L, IFNLR1, IGBP1P5, IRX2, IRX4-DT, KCNK9, KCNT2, KNG1, KNTC1, LINC00574, LINC00861, LINC00906, LINC01153, LINC01214, LINC01258, LINC01512, LOC101927078, LOC102724699, LTBP1,
MAML3, MAP3K20, MAP3K20-AS1, MAP3K7, MARK2P5, MIR4431, MIR4464, MIR4643, MIR4686, MIR5702, MIR8056, MPHOSPH6, MRPL51P1, MYL6P3, NMU, NRG3, NYAP2, OFCC1, OR5BS1, OR8K3, OR8S1, OR8U1, PBRM1, PDE3A, PDE3B,
PEPD, PGBD3P4, PRDM6, PSMC1P4, PTGFR, PTHLH, RBMS2, RFC4, RIMKLBP2, RNA5SP224, RNU6-35P, RNU6ATAC2P, RNY4P22, RPL12P23, RPL26P17, RPL27AP6, RPL7AP32, RPL7P57, RPS20P3, RPS2P21, RPS2P30, RRM2P4, RTN1, SCOC, SCUBE1,
SEPHS2P1, SERTAD2, SLC12A1, SLC25A1P5, SLC27A6, SLC28A1, SLC8A1-AS1, SNORD2, SPAG17, SPATA42, SUMO2P11, TCIM, TCP1P3, TENT2, THAP12P9, TNR, TOX, TPGS2, TRIB1, TRIL, UBE2V1P5, VEGFA, VENTXP7, VPS37B, WDR3,
ZC3H11B, ZMAT4, ZNF182, ZNF664, ZNF664-FAM101A, ZNF863P
